PMC3128904__F1
Homo sapiens, Harmonizome dataset PFOCR Pathway Figure Associations 2024

Toll-like receptor (TLR) signaling pathway (Pathway Figure Optical Character Recognition, )

Study: PMC3128904
Link: https://pfocr.wikipathways.org/figures/PMC3128904__F1.html
Set type: pathway
Association: protein-pathway associations extracted from figures in published literature
Measurement: association by literature curation

Genes (17):
- TLR1 (toll like receptor 1)
- IRAK4 (interleukin 1 receptor associated kinase 4)
- TLR9 (toll like receptor 9)
- TLR7 (toll like receptor 7)
- TIRAP (TIR domain containing adaptor protein)
- TLR8 (toll like receptor 8)
- TLR2 (toll like receptor 2)
- TBK1 (TANK binding kinase 1)
- TLR4 (toll like receptor 4)
- TRAF6 (TNF receptor associated factor 6)
- TLR5 (toll like receptor 5)
- MYD88 (MYD88 innate immune signal transduction adaptor)
- TRAF3 (TNF receptor associated factor 3)
- TLR6 (toll like receptor 6)
- TLR3 (toll like receptor 3)
- IRF7 (interferon regulatory factor 7)
- IRF3 (interferon regulatory factor 3)
